Organism: Homo sapiens
Source: TransmiR v3, ChIP-seq

Level 1: binding at a predicted promoter (9):
- hsa-mir-10a
- hsa-mir-1469
- hsa-mir-196b
- hsa-mir-3659
- hsa-mir-615
- hsa-mir-6720
- hsa-mir-6841
- hsa-mir-8057
- hsa-mir-9718

Level 2: binding at a promoter supported by high-throughput data (1):
- hsa-mir-3131

Transcription factor: PHC1 (polyhomeotic homolog 1)
